RO82-W-1
Homo sapiens, Harmonizome dataset Sanger Dependency Map Cancer Cell Line Proteomics

cell line derived from Thyroid Gland Carcinoma Tumour (Cell Model Passports, SIDM00218)

Link: https://cellmodelpassports.sanger.ac.uk/passports/SIDM00218
Set type: cell line
Association: gene-cell line associations by differential expression of genes across cell lines
Measurement: protein expression by mass spectrometry

Higher abundance (99):
ABHD12, ACTA1, ACTBL2, ACTN1, ALDH1A2, ALDH1B1, ALDH1L1, ALDH1L2, ANKH, ANKRD44, AP2M1, ARF6, ATL2, BAZ2A, BET1, CEP76, CHIC2, COQ6, CORO1C, CYB5R3, DAPK3, DCBLD1, DNM1, DUS2, DYNC2H1,
DYNLL1, EXOC1, FAM171A2, FBLN1, FN1, FTH1, GFER, GNA11, GNAQ, GNAS, GNB3, GNB4, GTPBP3, HELLS, HSPG2, KIF14, LLGL1, LRP1, MBD3, MICAL2, MYH11, MYH9, MYL6, MYL9, NCAPD3,
NDC1, NSMCE2, NT5DC1, NYAP1, ORC2, P4HA1, PAWR, PDLIM7, PGRMC2, PHF20L1, PI4K2B, PICALM, PLCB4, POFUT2, PPL, RAB21, RAB7B, RAPGEF4, RHOQ, RND3, RRAS, SAMD11, SEC23A, SEC61G, SERPINA10,
SFI1, SLC34A2, SMAD4, STX8, SYDE1, TAGLN, TGFB2, THBS1, TMEM123, TMEM167A, TMOD3, TPM2, TTC3, UBR2, VCAN, VPS13C, WDR75, WWC1, YAP1, ZBTB10, ZFTRAF1, ZKSCAN2, ZNF566, ZW10

Lower abundance (99):
- ADGRL2 (adhesion G protein-coupled receptor L2)
- AFG2B (AAA ATPase AFG2B)
- ANKHD1 (ankyrin repeat and KH domain containing 1)
- ARF5 (ARF GTPase 5)
- ASXL3 (ASXL transcriptional regulator 3)
- ATAD2 (ATPase family AAA domain containing 2)
- CCDC86 (coiled-coil domain containing 86)
- CDCA5 (cell division cycle associated 5)
- CDCA8 (cell division cycle associated 8)
- CHTOP (chromatin target of PRMT1)
- CLMP (CXADR like cell adhesion molecule)
- CLUH (CLUH binding protein of NUMT mRNA)
- CMBL (carboxymethylenebutenolidase homolog)
- COQ9 (coenzyme Q9)
- COX4I1 (cytochrome c oxidase subunit 4I1)
- COX5A (cytochrome c oxidase subunit 5A)
- COX5B (cytochrome c oxidase subunit 5B)
- COX6B1 (cytochrome c oxidase subunit 6B1)
- COX6C (cytochrome c oxidase subunit 6C)
- COX7C (cytochrome c oxidase subunit 7C)
- CPT1A (carnitine palmitoyltransferase 1A)
- DDX19A (DEAD-box helicase 19A)
- DDX5 (DEAD-box helicase 5)
- DNAJA1 (DnaJ heat shock protein family (Hsp40) member A1)
- DNTTIP2 (deoxynucleotidyltransferase terminal interacting protein 2)
- EIF4ENIF1 (eukaryotic translation initiation factor 4E nuclear import factor 1)
- EMC10 (ER membrane protein complex subunit 10)
- ERAP1 (endoplasmic reticulum aminopeptidase 1)
- EXOSC3 (exosome component 3)
- FBXO22 (F-box protein 22)
- FOXK2 (forkhead box K2)
- FSD1 (fibronectin type III and SPRY domain containing 1)
- GCLC (glutamate-cysteine ligase catalytic subunit)
- GNL3L (G protein nucleolar 3 like)
- HSF1 (heat shock transcription factor 1)
- INCENP (inner centromere protein)
- INTS6 (integrator complex subunit 6)
- KAT8 (lysine acetyltransferase 8)
- KDM3B (lysine demethylase 3B)
- KIF2C (kinesin family member 2C)
- KNOP1 (lysine rich nucleolar protein 1)
- KRT85 (keratin 85)
- LYPLAL1 (lysophospholipase like 1)
- MPHOSPH6 (M-phase phosphoprotein 6)
- MRPS10 (mitochondrial ribosomal protein S10)
- MT-ATP8 (mitochondrially encoded ATP synthase 8)
- MTFP1 (mitochondrial fission process 1)
- MYL6B (myosin light chain 6B)
- NBEAL1 (neurobeachin like 1)
- NDUFA12 (NADH:ubiquinone oxidoreductase subunit A12)
- NDUFA2 (NADH:ubiquinone oxidoreductase subunit A2)
- NDUFA5 (NADH:ubiquinone oxidoreductase subunit A5)
- NDUFA9 (NADH:ubiquinone oxidoreductase subunit A9)
- NDUFB1 (NADH:ubiquinone oxidoreductase subunit B1)
- NDUFB10 (NADH:ubiquinone oxidoreductase subunit B10)
- NDUFB11 (NADH:ubiquinone oxidoreductase subunit B11)
- NDUFB3 (NADH:ubiquinone oxidoreductase subunit B3)
- NDUFB4 (NADH:ubiquinone oxidoreductase subunit B4)
- NDUFB9 (NADH:ubiquinone oxidoreductase subunit B9)
- NDUFS1 (NADH:ubiquinone oxidoreductase core subunit S1)
- NDUFS4 (NADH:ubiquinone oxidoreductase subunit S4)
- NDUFS6 (NADH:ubiquinone oxidoreductase subunit S6)
- NDUFS8 (NADH:ubiquinone oxidoreductase core subunit S8)
- NDUFV2 (NADH:ubiquinone oxidoreductase core subunit V2)
- NOP16 (NOP16 nucleolar protein)
- NSMCE1 (NSE1 component of SMC5/6 complex)
- NTPCR (nucleoside-triphosphatase, cancer-related)
- OTULIN (OTU deubiquitinase with linear linkage specificity)
- PAK4 (p21 (RAC1) activated kinase 4)
- PDE6D (phosphodiesterase 6D)
- PEX11B (peroxisomal biogenesis factor 11 beta)
- PEX16 (peroxisomal biogenesis factor 16)
- PEX19 (peroxisomal biogenesis factor 19)
- POLR1C (RNA polymerase I and III subunit C)
- POLR1D (RNA polymerase I and III subunit D)
- POLR2D (RNA polymerase II subunit D)
- POLR2H (RNA polymerase II, I and III subunit H)
- PPP2R5D (protein phosphatase 2 regulatory subunit B'delta)
- QSER1 (glutamine and serine rich 1)
- RAB4A (RAB4A, member RAS oncogene family)
- RBM27 (RNA binding motif protein 27)
- RBM34 (RNA binding motif protein 34)
- RBM8A (RNA binding motif protein 8A)
- SAFB2 (scaffold attachment factor B2)
- SAP18 (Sin3A associated protein 18)
- SCAF1 (SR-related CTD associated factor 1)
- SCARA5 (scavenger receptor class A member 5)
- SMYD3 (SET and MYND domain containing 3)
- SNIP1 (Smad nuclear interacting protein 1)
- STEAP3 (STEAP3 metalloreductase)
- SUPT5H (SPT5 homolog, DSIF elongation factor subunit)
- TRMT10C (tRNA methyltransferase 10C, mitochondrial RNase P subunit)
- TRMT112 (tRNA methyltransferase activator subunit 11-2)
- TUBAL3 (tubulin alpha like 3)
- UBL5 (ubiquitin like 5)
- VRK3 (VRK serine/threonine kinase 3)
- WDR33 (WD repeat domain 33)
- YTHDF2 (YTH N6-methyladenosine RNA binding protein F2)
- ZNF593 (zinc finger protein 593)
